SRSF1 (serine and arginine rich splicing factor 1) (part 3 of 4)
Homo sapiens, GTRD 20.06

Method: at least one ChIP-seq meta-cluster of the factor in the promoter, -1000 to +100 bp from the transcription start site

Bound genes, continued:
ZNF778, USP13, PLPBP, MKLN1-AS, CDC37L1, ZNF564, USF2, AACS, SNX30, ENSG00000238018, MTIF2, PABPC1, MIR3680-1, GCKR, MESD, HDIP1, DNAAF8, OTUD7B, IL1R1, SNX15, RABL2A, CDKN2A, CEP57L1, HDAC7, ENSG00000253390,
AC009097.4, MED17, MUTYH, AC005746.2, CREB3L4, LINC01635, ARFGAP1, SCO1, OVOL2, RFC4, R3HDML-AS1, AC010761.6, ZNF703, NOL4, HSD11B1-AS1, GPBP1L1, UROC1, NKAIN4, BCL3, VGLL2, FPGT-TNNI3K, ZNF594-DT, AP001453.1, OXA1L, CEP131,
ZSCAN9, UBQLN4, TRAPPC13, THTPA, GTPBP6, RNU6-398P, CLTC, SSR4, RNU6-563P, ENSG00000245281, DNLZ, NSRP1, RAB40C, RNA5SP19, AKAP8, FKBP7, MIR4999, MEIG1, TMEM33, CFAP52, DEXI, STK4, RREB1, TNKS2, ANO7,
RPL35AP17, ICAM4, RECQL5, MTFP1, AC073050.1, LOC284788, CPSF4, GPR158, MRPS15, IL40, AC254629.1, SNORD116-5, LGI4, LAMTOR5-AS1, SPTSSA, CETN2, AC025766.1, PPIL4, SELENOH, TLE4, CRISPLD2, CSPG4, ERCC4, LINC02210, INO80,
RBPJ, ANKHD1-DT, TIMM10, CXXC5-AS1, ANKRD20A5P, QPRT, ENSG00000279886, SF1, OCEL1, ENO4, MANBA, NR1H3, RNU6-300P, ACVR1, TIMM23, STMP1, IDI1, RASGRP3, SCAF4, TENT4A, PPP1R15A, PPP5D1P, FAM107B, SOS2, EIF2AK3,
FBXO34-AS1, AC134349.1, RNU1-114P, ERCC1, RPP30, TP53BP2, ANGPTL6, MAP3K5, TYW1B, MED7, ENSG00000267278, MIR4258, EXOSC6, DMAP1, AC078846.1, SMPD2, FA2H, IKZF4, NCBP2AS2, ATG101, DDX27, SLC25A45, CTIF, RPS15A, NIT2,
AIMP1, MCF2L, ZNF773, EIF4G1, SFR1, ERLEC1, GTF3C3, CRTC1, DNMT3A, LCAT, MIR130AHG, CHCHD10, GRWD1, ENSG00000264538, C4orf46, STK24, STK11IP, CREG2, FBXL17, CCDC183, SLC22A31, PHLDB3, ZFP41, HSPA5-DT, RAC1,
PPP6R3, LRRC40, KATNB1, SLC20A2, HAUS4, TCP1, KLHL9, KIF23-AS1, CAGE1, AL139035.1, CDK7, MAP7D1, ZNF181, SOCS6, SPRYD7, PITPNC1, DHX34, RANBP3, AL590787.1, RWDD1, SNX24, CNNM4, TRAF4, RAB8B, EVA1A,
LSM14B, ENSG00000259867, F12, MAN2B1, LRFN4, SMAD4, ENSG00000279539, ACAP1, AL645608.8, SNRPF, MIR3142HG, METAP1D, SPRY2, AC021016.3, USP38-DT, NUP42, HMGA1, DGKG, MIR1915HG, MIR5588, ZNF3, SAXO4, CCDC116, NUCB1, ENSG00000273432,
UBAC2-AS1, USP53, C11orf68, G3BP2, PRIM2, AC145207.6, ANKRD42, RELL1, ENSG00000282682, RPF1, BRSK2, PITX3, PIERCE2, STX11, BOP1, DNAAF5, NRF1, RFX4, TSPAN31, MED21, BRPF3, KLC2, ENSG00000246575, FABP3, UFC1,
FLNB, FKBP2, COA6-AS1, ALLC, FAM50B, NCBP3, ZHX1-C8orf76, METTL22, CAV2, PIM1, ENSG00000251521, CBX5, CLIC3, ENSG00000223478, KRT10, API5, SLC4A8-AS1, SLC7A9, ENSG00000236869, APOA4, NRXN1, FCHSD1, SRRM2, AC112219.2, ENSG00000259642,
LINC00886, ZBTB41, SPACA6, BRAT1, ENSG00000235084, AREG, RBM18, PLEKHG5, RBM3, PRRC2A, MVD, LRP11, SNW1, TIMMDC1, NR2F2, PRR5, PGBD5, ENSG00000229167, GNG7, FBXO34, SUV39H2, PRRG4, PRKACA, ENSG00000272967, TBL1XR1,
TMEM248, ZNF652-AS1, H1-5, AC104123.1, APOC2, CYP2D6, HIKESHI, PHLDA1, CIBAR1, AP003068.3, SLC22A17, RGL2, IRF2BP1, TASOR2, VWCE, USP25, VPS33A, TRIM2, SRCIN1, TTC23, EXTL2, AL365295.1, TACC1, TMEM217, RAP1GDS1,
STARD3, SLC9A6, MRPS30-DT, MCM3AP, CRTC3, CHCT1, PBX2, NDOR1, KAT5, ZNF747-DT, HACD3, SWI5, LINC02130, LPCAT2, AC254633.1, TCAM1P, ACAT1, EPN3, SAP30BP, COQ8A, SREBF1, AC016722.3, STAU2, BOLA2P2, ENSG00000176933,
RPL11, SNORD42B, FAM133EP, LHPP, KCNS1, SIPA1L3, ZNF626, ARMC9, SLC16A1, DOT1L, FAM227B, CTSC, SVBP, UBE2K, RNF208, PI16, NTNG2, EPG5, ADGRE3, CHN1, PEMT, NICOL1, ATP2A1, RAD21-AS1, APEX1,
ENSG00000269806, MRPL32, SHANK2, MAPK8, MALAT1, SMIM14, GULP1, QSOX1, VWA8, AL049780.2, ENSG00000259827, MTERF4, RAP1GAP, TBX4, PEAK3, GOT1, TP53, POLR1G, SP110, ENSG00000239539, ANXA5, ENSG00000215447, YAP1, SDHC, ENOPH1,
FAAP100, SDHAP1, ENSG00000213959, AMACR, ZNF800, FBXO32, SERAC1, SDCCAG8, BAD, ENSG00000279691, LZTS3, MED25, BCL2L2-PABPN1, AP001178.1, SH3TC1, PLCL1, TBC1D31, IFT52, HPCA, ENSG00000231154, LITATS1, PELI3, PARVA, LINC02590, CUEDC2,
BTBD19, CISD2, MED26, BTBD9, HNRNPA1, ENY2, PREX2, HERC4, PSMB7, AC004522.3, RETREG3, HIP1R, B4GALT2, GZMM, FCHO1, HDLBP, VPS9D1, KTN1-AS1, DYNC1I2, C1GALT1C1L, RAB39A, PDE8A, DMC1, TMEM163, NLRC5,
GNL1, OXLD1, LINC01451, METTL2B, CHAC1, AL354813.1, EPC2, C5orf24, LINC00467, MEIS1, CCDC15, GNB2, MATCAP2, SRSF6, CEP250, AFG3L1P, SNORA24B, MYCN, PHC2, FRG1CP, RRM2, TGFBR1, TCTN2, NDUFAF2, LARGE1-AS1,
DYRK3, PPIF, CARMIL2, GPKOW, PHTF2, PSMG4, SNAI1, SLC6A12, LINC02487, OSBP2, AL008718.2, CCDC126, ATP8B1-AS1, CATSPER4, EEF1AKMT2, ADM, HMCN1, SEPTIN7-DT, HSPA12B, ZBTB7A, IRF2-DT, VPS35, NAA30, C17orf75, MRPL28,
IFT80, TECPR2, SYNJ1, ENSG00000277112, LOC101928881, PPP2R2A, SEPTIN7P13, ENSG00000230084, ENSG00000270673, ENSG00000245904, RPL23, SBDS, TSSK6, AC006449.2, ENSG00000228015, MDM2, CHKB-DT, AZIN1, MAGOH, NME2, OXA1L-DT, PIH1D1, SNAI3, CYP27A1, CA9,
SRM, TRMT61B, TIMM21, METAP1, BIRC2, SRRT, DUS3L, FZD1, QPCT, ENSG00000267001, ADCY6-DT, ALKBH2, FAM111A, SLC25A29, GSE1, ENSG00000271099, AC092117.1, PARP16, KIF23, MYMK, STXBP5-AS1, FANCG, TMEM132A, MPDU1, AC005332.1,
GLUD1P3, STPG1, SERPING1, ZHX2, SATB2-AS1, AL121901.1, TNIP1, SCNN1A, TMEM39B, PIERCE1, NR6A1, NCKAP5L, GLMN, SNX22, RAD54L, AC126696.1, MIR5088, MGAT4B, FZD5, ENSG00000253536, NXPE3, SIPA1, SNORD49A, CAD, RTEL1,
RABGAP1L-DT, H2AZ2, CFAP119, PDPK1, HHAT, MIR7974, ENSG00000272916, PCTP, RNA5SP18, PHLDB1, ZNF621, OSBPL8, MFAP3, SEMA4G, RPL10, ENSG00000226853, ACOT2, FAXDC2, STXBP3, KIAA0825, PHF21A, ARHGAP25, BSG, PRPS2, ENSG00000240429,
FAM222B, ENSG00000268744, EVL, PGAP2, PSMD5, PABPC4, TRIM14, UGCG, NEK3, OTULINL, LINC01315, GPRIN3, NKAIN2, FAM133B, ASRGL1, SLC25A28, DUSP1, FBXO31, PFKP, SF3B6, NR2F1-AS1, C6orf52, ERGIC1, RCAN1, USP49,
INTS3, ENSG00000236153, FGFR2, ENSG00000259164, TNXB, AC073896.4, ENSG00000268400, RPL26L1-AS1, ERBB2, SMPD4, CD80, AL449266.1, CYBA, FAM47E, RPS6KA3, INTS5, BBS1, ENSG00000223745, ENSG00000267778, EFCAB5, UBA1, CPNE4, BHLHE40-AS1, HES1, NIPAL1,
TMEM120A, MRPL11, EME2, SLC25A19, KLK13, PPP2R5D, GNAO1-DT, ITGAE, IMPACT, TAGLN3, ENSG00000224916, ST3GAL6, RCBTB1, ZNF17, PPFIA1, MRPL40, RSU1, PTS, GDNF, PIK3R4, DYNC2LI1, SCN8A, MBTD1, HSDL2, SCNN1D,
CABP1, PBX3, SPPL2B, AL499627.1, ENSG00000223508, MRPL17, ENSG00000233268, ZCWPW2, PIP4P1, TEDC1, HHATL, ENSG00000197536, LLGL2, QRICH1, IFT38, SPATA6L, SNORD95, CNOT10, AL359258.2, EPB41L1, APIP, ABAT, KLHDC7A, ZNF441, PABIR2,
ENSG00000267239, FAF2, SNTB2, DENND1C, MTMR11, MST1R, SERINC2, TBC1D25, ZCCHC17, GRB7, ENSG00000279904, NEK2, ACIN1, RAP2C-AS1, SLC4A5, GPN2, MRPS10, GPHRA, MEF2C-AS2, POLR2D, KIFC2, ASF1A, NDUFA6-DT, LIMD1, SLC35G1,
BICD1, PVALEF, EMC8, DHX29, CES2, AC135388.1, FCHSD2, TAB2, PCLAF, CHMP2B, OVOS2P, NOL7, AL133343.1, MAN2C1, TMED7, PSMC2, ENSG00000273998, TEX264, SDHAF2, TMEM245, PAXIP1, DEPDC7, SPTY2D1, ENSG00000278954, DUSP8,
ENSG00000279086, GYG1, AC132872.2, COMMD7, ACADS, NUP37, SNRPD2, HTR5A, KLHL32, BLM, WWP2, ZC3H12A, MIR17HG, PPP1R3E, DDX47, RASGEF1A, ENSG00000236099, GNG3, RPL35, AC005614.1, AC245014.3, SDHD, AUH, B4GALT5, MOGAT2,
ENSG00000229931, AKAP8L, RIOX1, ARC, SACM1L, ERLIN1, CHADL, SNHG21, ENSG00000224467, GAS7, POLR2F, S100A11, ZNF608, MMADHC, SAMD11, MARCHF3, LOC441239, ENSG00000244086, LPCAT1, JDP2, PTGR3, SREK1IP1, MIR4482, ENSG00000226819, HIC1,
BTG2, HTR7P1, ZNF799, LSP1P4, ENSG00000258474, MRI1, ENSG00000233797, CNOT6L, ENSG00000271938, BRICD5, MAP3K7, MT-TN, RNF167, ARRB2, NMUR1, ENSG00000224476, CCDC107, LTC4S, HNRNPUL1, ST3GAL4, SIRPA, SAE1, ENSG00000260282, MTA1, IKBKB,
PUDP, CCDC121, ZNF516-DT, PDIA5, ENSG00000267385, ENSG00000255339, PSMD3, KCTD16, ENSG00000166272, FAR2, IL11RA, WDR11-DT, NAA35, SLC35H1, RAB11FIP3, TMEM106B, TENT5C-DT, BTAF1, SPOPL, RORA-AS1, ARHGEF40, AK9, SNORD43, TMC4, NT5DC1,
TNFAIP8, TMEM230, DYNLL1, SYT9-AS1, CCDC13-AS1, KLF6, SRCAP, ANKRD13C-DT, TCF12, SLC25A4, SARDH, AC106820.4, PTPRS, ZNF142, RNFT1-DT, SMG7, SWSAP1, UCK1, KCNIP1-AS1, DNAJC3, CC2D1B, SLX4IP, GNAO1, ENSG00000254762, SPC24,
RBP5, HSPA1L, RFX5, ROCK2, ENSG00000264834, ID3, PLEKHB1, STAG1, AL583722.3, ZFAT, PGM2, MT1X, VPS50, ANAPC13, PA2G4, SYTL2, ADISSP, ZNF250, PRKDC, ID1, ALAS1, NR1D2, AZI2, GLMP, ARFGEF2,
AL160313.1, GUF1, SNORD58B, RAB4A-AS1, ULK3, MERTK, ENSG00000255329, CCND1, SNORD50B, ENSG00000224321, MIR5707, ENSG00000229970, CALCOCO2, SPATA7, UBA2, ONECUT2, H2BC5, PPP2R5A, MESP2, MDH1B, ENSG00000269961, LOC100421674, ENSG00000269118, MVB12A, TLDC2,
NGDN, ZNF530, ENSG00000231188, CLK2, PAK5, NR2F6, MIR100HG, CCZ1P1, AC004839.2, CEBPG, MSRB2, RBMX, ZFHX2, TNFRSF14, KLC1, DMRTA1, ZNF18, CUEDC1, BLOC1S5, ZNF579, AL353801.3, TLN2, ENSG00000277611, ENSG00000263020, JARID2,
NUMBL, AL109945.1, COXFA4, EHMT1, GTF2H4, NT5C3A, RAB3A, ALKBH4, ENSG00000244573, LOC124902453, MORC3, NCDN, UBE4A, PEX11B, SMARCAD1, ZC3H6, BMI1, UBR5, ARHGAP21, ENSG00000259685, BTF3L4, LHX6, BCRP2, S100A16, SNED1,
TSNAXIP1, AC020659.2, TMEM243, PALM3, ENSG00000272579, DBNL, DYNC1LI2, LINC01586, TMEM165, BICD2, MPST, BEX3, AL354811.1, EEF1AKMT1, RAB15, CHURC1-FNTB, SLC67A1-AS, PSD2-AS1, TTC27, ANKRD65, EMC4, AL137856.1, SLC30A6-DT, KANSL1L, PPRC1,
KHDC4, AP001107.2, ENSG00000148362, CSNK1A1, COQ9, FANCE, JADE1, DDX39A, GLUD1, AP001062.2, MYO15B, HGH1, SH3KBP1, NOL10, KCNQ2, ENSG00000279372, NEMP2-DT, SURF1, ENSG00000228404, CDC42BPG, PGM3, MADD, LTBP3, ENSG00000249740, SFXN3,
MAPDA, DECR2, LINC01126, CLK3, SYMPK, ENSG00000257252, AFG2A, MLH1, LRRN1, NTAQ1, RNF187, NVL, ANKHD1-EIF4EBP3, AL442128.2, GPS1, FKBPL, ZNF280A, ACOX1, CACTIN-AS1, AC002310.2, ROBO3, ANKRD13C, ZFAND5, CSTPP1, HSDL1,
GTF2H1, NRIP1, ZSCAN10, MYCBP2, PRRC1, MICB, YPEL2, HMGXB3, LINC00863, ENSG00000257135, ZNF879, ENSG00000247317, IQCH, CDCA2, NSUN2, RELN, DNAI3, NEK7, SLC75A1, ENSG00000237637, ENSG00000251131, INTS2, AC068473.5, DDX25, RAPGEF3,
RAB22A, PCSK6, ZIM2-AS1, H2BC7, ENSG00000261776, CMTM7, CIT, TNK2, RTL10, SLIRP, FIGNL2-DT, ENSG00000272205, HOXB-AS3, FIG4, SIDT2, MIR4795, CIRBP, SUMO1, GGT7, UBAP1, RNF5, NFYA, C1orf220, CLN8-AS1, NBPF3,
ZBTB37, NAPEPLD, AC008763.1, ITIH1, COX4I1, ENSG00000267280, SLC25A22, UBE3D, VIRMA, TIMM17A, ATG4A, GUCA2A, SBF1, GPR35, TBC1D1, ENSG00000166848, PHF13, AC008875.1, ANKRD40CL, MIS18A, DEPDC1, AKAP1-DT, WDR5B, GTPBP2, FBXO15,
PARP11, AC010976.1, CFAP43, SCFD1, UGP2, PPM1J, ETNK1-DT, KLHDC3, GCSH, AC103952.1, ENSG00000257545, SRRM1, RPL3, RASAL1, PIEZO2, DDX6, LMBRD2, FAM228B, MGRN1, RAB1A, DDX50, PIPOX, RPL41, FLJ38576, AMOT,
RUSC1-AS1, RUSC1, IL17RC, UBXN2A, ENSG00000246889, CLINT1, AC130343.2, HSD52, FBXO16, RPS19, COL9A3, HHATL-AS1, LGALS4, ENSG00000276116, CIAO3, TPGS1, CDC42SE1, MTHFD2L, RNF32-DT, ABTB1, SMIM7, FAM86MP, ZNF544, RNF4, GSK3B-DT,
RSL24D1, MIR3180-5, SARM1, AC126763.1, HEMK2, SPRYD4, RASSF8-AS1, GMEB2, SPEN, ACADVL, LOC100652758, SEC22C, NFS1, SYNCRIP, AC105105.2, SLC12A5-AS1, IDH1-AS1, FBXO24, CIB2, ATG2B, MFSD12, CD99, PRANCR, VANGL2, PHYHIPL,
ARHGEF2-AS2, UNC5CL, SERTAD3, RFT1, ENSG00000260338, FMC1, LOC124904882, TOMM40, LINC02739, ZBTB34, DCTN6-DT, TRAK2, TTC41P, SLC26A11, AL583722.1, IFITM3, KCTD5, GPN1, TAL1, ECHDC2, PHACTR4, ENTPD3-AS1, ENSG00000275645, CTSW, ENSG00000275157,
LOC100631243, ENSG00000267760, SLC13A3, WDR3, SLC66A2, CHTF8, RNF130, RNPEP, VAPB, ENSG00000240063, CHD1, ZNF486, GRHPR, CLCN7, ZNF276, ESYT1, AUNIP, NEK4P2, BCL2L2, AGA, ACP6, ENSG00000254027, SHLD2, ZFTA, MMS22L,
EZH2, RALGPS1, GCAT, RILP, AL356488.2, NCR3LG1, OLFM3, TPD52, DUS4L, SUZ12, AC104564.3, NDUFC2, SCAMP1, NUDT16-DT, FASTKD4, ENSG00000257800, SLC2A4RG, COX17, DYRK1A, TSPYL2, MST1, ENSG00000212127, VASH2, MIR4492, TARDBP,
PIGC, FHL3, AC009812.1, FUS, TMEM181, RPH3A, DSCR9, ATAT1, IL17RD, SLC1A4, PLEKHA7, ENSG00000229299, ENSG00000249773, STIP1, KTN1, FIBCD1, EIF2B4, SLC44A1, EML4, AEBP2, MAGI2-AS3, POMP, CNN3, RMND5B, KDR,
AC008991.1, AC139149.1, SRSF11, ENSG00000264589, BMAL1, RPTOR, NUDT17, PDE7A, TEX22, PEAK1, ENSG00000256646, RMP24, MIF, DCBLD1, AC005901.1, TPH2, MED16, SUPT7L, SUCO, FAM193A, TAGAP-AS1, URGCP, AC010335.1, KCTD9, RNF166,
VIM-AS1, NDUFAF5, IFT56, SLC13A5, FIZ1, PRAG1, ZNF527, MKRN2, AFG3L2, AK7, AP5Z1, MRPS18B, ENSG00000260521, TMEM37, ENSG00000279908, ENSG00000259053, MAD2L1BP, LMO7, ENSG00000280916, ABHD11, ENSG00000233246, ZBTB7B, RNF170, NECTIN4, UNC80,
LINC02249, FOXH1, OSBPL10, ST13, ENSG00000141979, ENSG00000205361, ZNF605, AP1M2, ATG4B, MRPS21, ZNF660, TMED4, HSPA6, EFCAB11, SIRT6, PUSL1, ZDHHC1, NCOR2, LINC03143, USP24, ART5, FXYD2, CDIPTOSP, ACP5, ZNF784,
WSB2, FBXL12, ENSG00000277967, CNOT8, ENSG00000261514, SLC4A1AP, RNA5SP34, KANSL2, MIR5708, DYNC2I2, HRC, COMMD3-BMI1, ITPRID2, ICAM3, AL512506.1, CD70, L3MBTL1, MRPL42, FBXW2, PRMT5, ENSG00000216687, ZNFX1, HOXC6, ZNF345, UFSP2,
ZNF461, STOML1, ZNF687, PRIMPOL, LINC01280, ENSG00000269476, AC005586.2, TMCO6, FAM149B1, NOP16, AC005229.4, ZSWIM9, AFDN, TEAD2, SFT2D2, AC022364.1, PISD, KRTAP5-AS1, ZBTB44-DT, ENSG00000223813, AC006116.9, GNG5, AL357054.4, ZNHIT1, TUBB8,
SHC2, POLE2, LINC02920, CASP3, C11orf98, FGR, AC093627.3, PIWIL4, ENSG00000228350, AC012511.1, RHOU, SPOUT1, RSPH3, TEP1, TAF1B, SUN1, KPNA3, MED9, NR5A1, GIPR, CYP39A1, FRG1-DT, AC142472.1, TMEM253, ACBD7,
HSP90B1, PARK7, TTC12, ZMYM4, DBN1, TSTD2, GPC1-AS1, ENSG00000261832, ENSG00000197099, AL513211.1, KSR2, PYY, PARP8, PRPF3, NIPBL, C1orf74, SLC38A11, PABPN1, SRSF7, RAB8A, TCEA2, EPCIP-AS1, ESPN, PRKAA2, GNA13,
SYT5, ETFB, LINC00881, SNORD12C, MUL1, ZYX, DLAT, POLR1A, ZNF226, HSD17B4, SAV1, VPS4A, AC091045.1, SEC63, TMEM106A, SGSH, PMEPA1, HOXC-AS1, ANLN, TOLLIP-DT, FZD4-DT, ENSG00000256100, ECE1, H2BC15, ENSG00000280129,
BET1, RWDD4, AC073046.1, TBPL1, AL354919.2, NAAA, GANC, AC115618.1, LINC01104, HSP90AB1, PSEN1, ZC3HC1, C19orf38, CCNG2, EIF4A1, TMPO, SASS6, TMEM167B, MIR193A, CCND3, SLC6A11, PRKAR2A-AS1, DDX10, MRPL1, HYAL2,
PSME3, SAP18, CLPB, STAT1, POLD3, ENSG00000260148, DHRS4, PPP6R1, ENSG00000137843, SNORD27, CLPTM1, WNK3, RBM12B, PSMG3, LOC100131496, LIX1L, CDK5, MTHFR, SLC2A1-DT, TNK1, RGL1, KCNS3, HIVEP1, SLCO4C1, PAXBP1,
CT62, ATP6V1B1, CSHL1, HSPA14, EPM2A, CYP27B1, SLC29A3, ARRDC1, AC026124.2, RPN1, NPC1L1, KDM8, ACOX3, ENSG00000261002, GRN, AC015813.4, TMEM51, PTPRG, ENSG00000224441, ENSG00000266929, FLOT2, ANKS3, MIR548AA1, AL357033.3, KDM7A,
ZNF444, NAGPA, GLDC, PIM2, SIGMAR1, SYP, GLYCTK, LENG8, ADARB1, XXYLT1, PRPF31, PTGDS, RIF1, RER1, PRPF6, JMJD1C-AS1, GAS5, EGFL7, ENSG00000226767, HLA-H, ZNF574, LOC105371430, COMMD2, RN7SL3, MT1JP,
AC093904.1, KCNH5, HACL2, CFAP53, PCNT, KAT14, MIR3936HG, SNHG4, TRAV2, NDFIP1, PLEKHH3, ENO1, COXFA4L2, LRRC15, GPAT4, CDC42EP3, ZFAND3, ENSG00000280390, LINC01098, ENSG00000225173, DNAAF9, MIR4757, SNORA13, MSH4, AKAP5,
GARRE1, VPS52, UTP15, EIF1AD, ZNF529, ENSG00000258957, MFF, PML, MIR762, CACNA1A, DGKD, CHTOP, SPTSSB, ADGRA3, MB, VWA1, ENSG00000164616, ACAD10, PAIP1, ENSG00000273106, ENSG00000265818, LOC124904795, EOGT, PDGFA, ENSG00000265888,
AC007250.1, NUP98, KIF4A, ZNF212, SEPTIN4-AS1, MYOM2, GTF2A1, RNGTT, FRYL, SLC25A51, ECI2-DT, LINC02614, CEP170, TSFM, COX20, UBE3B, ARID4B, RSPO3, EMC7, EXOSC5, ENSG00000257327, GALR3, NOP2, MIR4470, ATG12,
HBS1L, ARPC2, TULP1, ZFP36, ENSG00000230555, IPO4, AC087388.1, TRAF3IP2-AS1, TEAD3, ZNF148, ENSG00000233108, ENSG00000272259, TRMT13, MAP1LC3B, FGFRL1, FGFR3, RORA, ECD, PGRMC1, KPTN, PTGES2, ERAL1, AC090360.1, MIR3659HG, BUD13,
WDR31, ENSG00000272677, U2SURP, WSCD1, EFEMP2, ZEB1-AS1, MYL12B, UBE2L6, CHST5, FBXL5, ENSG00000229582, AL133481.1, POFUT4, FAM219B, KLHDC4, RCC1, LIAS, IKZF3, SPON2, MIR3187, PRKAR1B, MT-CO1, ATG10, ENSG00000228293, ABCA2,
RPL13P4, LBX2-AS1, ENSG00000196096, AK1, MYBPHL, HP, PDCD2, SH3BGR, HEBP2, AP003419.3, C8G, ZMYND15, IST1, PSMB5, CTU1, CBLC, SHC1, WNT10A, TMA7, LINC00877, MYO6, PIDD1, TANGO2, LPXN, APOB,
ICAM5, ST6GALNAC2, SYNGAP1, COMMD4, ITGB2, MMUT, HDAC4-AS1, ENSG00000251461, OBSCN-AS1, SLC26A2, VAMP7, SAR1A, MTDH, CCDC66, MED13, ZFYVE27, AL136309.4, LOC105372295, WDR46, NPHP4, PIBF1, CORO1B, LINC02321, ATP10D, AL033528.2,
SMTN, SUCLG2-DT, AL031432.3, TMEM116, SFXN5, RBM44, ATXN7L3, GUK1, DELE1, IKZF1, ZBED3, USP36, PAOX, R3HDM2-DT, TMEM170B, SLC38A7, CACNB3, NDUFA1, CDS2, EIF3H, PGAP3, RMP64, DOCK7, RNA5SP146, AC001226.1,
ENSG00000272657, CCDC40, TCAF1, PCSK4, UBXN11, NSL1, LINC01229, CYBRD1, CXCL12, VRK2, PPA2, CLK4, DDX51, ZNF780B, ABT1, WWP1-AS1, WASL, ZNF84-DT, ZFPM1, SPTB, CTSB, AL161669.1, EPHA5, FTH1, PAXBP1-AS1,
SLC38A3, MIR4449, ABITRAM, ST7L, HSD17B6, WASHC2A, LINC02381, IPO11, NEK6, DST, ARG2, ENSG00000239569, DDX5, USP42, UQCC2, ACTMAP, ZFP62, BRMS1, LMF2, CCNYL2, LOC105372430, AC007663.3, CATSPERG, HOMER3, ATN1,
ADCY9, SNAPC4, EPPK1, ETV5, ADGRL1, NDUFV2-AS1, ZFP64, YIPF3, AC103724.3, FST, KRT17, KCTD3, DYNLRB2, RHOQ, LIG3, C16orf46, SNRPE, PLGRKT, CPEB4, GMNC, PURA, PTPN3, ATP13A1, OTUD6B, MRFAP1,
STAT5A, STPG3-AS1, GTF3C2, ENSG00000237854, SMURF2, DDOST, FOXA1, TNRC18, SERPINF1, NOSIP, AAMDC, LMO4, AL356652.1, TBCEL, SGF29, ENSG00000267110, SHARPIN, NKAP, AC007283.1, METTL1, PDF, PCID2, TSPEAR-AS1, HECTD1, ADCY1,
TRIM35, ENSG00000231703, ADIG, MYH9, NOL9, TRAF7, DHRS4L2, LINC02722, SLC30A10, ENSG00000280178, KRT23, LAMC3, EXOG, HINFP, PRMT7, CEBPA-DT, USP7, ANKRD50, BAK1, USP48, NECTIN1, CYREN, RHOBTB2-AS1, ZNF786, INPPL1,
ENSG00000168852, AHSA2P, SCAF11, HIVEP2, MTCL1, COG5, ATAD1, ANKRD31, CDKN1A, DOK6, H2BC4, OSGIN1, FGF10, XRCC6, DERA, MIR499A, EXTL3-AS1, ENSG00000124224, H2AZ2-DT, ENSG00000279227, KIF21A, BAP1, TBXA2R, FUT5, DUT-AS1,
COMMD1, ERN2, PROM1, ENSG00000275646, POU6F1, RC3H1, CRTC2, HGSNAT, CCR10, PTK2, HNRNPA2B1, AC024267.6, ZNF155, AC108488.1, MSX1, THAP4, MED29, CLN3, RCE1, NDC1, CCDC88C, PPIL6, RFX7, ARHGEF7, DMTF1,
GPR157, USP45, ZNF507, ZNF383, EIF3J-DT, EPB41L2, TMEM79, HMOX2, ATP1B3, ENSG00000279035, RAB5B, ZC3HAV1, PRDX6, CLTCL1, PRDX5, L3MBTL4, EGFL8, NPHP3-ACAD11, SLC29A2, MRPL21, LAMC1, MIIP, TEC, AL391262.1, RNU6-92P,
AKAP13, AL133346.1, G2E3, MGME1, C9orf50, POLRMT, ESD, VPS39, PHF5A, DEPP1, ZNF473, GPATCH4, DBNDD1, SLC23A2, DNER, AC114956.3, RUSF1-DT, PLEKHA6, MIR4434, AC068724.1, ADAMTS7P4, MIR6821, ENSG00000234721, ENSG00000238132, DIPK1A,
NOVA1, AC009720.1, SPTAN1, KIF2C, GTF2B, MYNN, KATNAL1, MYL6B-AS1, FSIP2, ENSG00000253552, ALDH2, BRME1, IDH3A, LMTK3, AL355472.2, AP001267.1, LUZP1, C19orf25, BCAN-AS2, HSD11B2, ENSG00000269352, RPS2, CLMN, KCTD6, PFN1,
SNX25P1, SDAD1P1, CDH13-AS2, ARTN, ENSG00000227540, CCT2, ENSG00000267261, F5, ENSG00000271918, TYW5, ABHD8, FANK1, SCD, HEATR5A-DT, AXDND1, EVPL, PIAS1, ETF1, FIS1, ARFRP1, GHRHR, INTS13, ACHE, COG1, PLPPR2,
TSKU-AS1, LGMN, CHUK, ASPH, NFIA, KCNG3, DNAAF4, ENSG00000275666, AL109614.1, C12orf42, KCNC3, CENPT, DNM2, TSLIG2, MTERF1, PPOX, TAF9B, COG2, COG4, DSC2, B4GALT1-AS1, ENSG00000274259, RARA, EGFR, ZNF274,
BRIX1, CHCHD4, MRPS26, ELP5, NDUFAF8, FRS2, ANP32E, NOP10, GAB1, FAAP20, NES, NUP93-DT, CDNF, CNOT4, COX16, AC008572.1, ASH1L, POFUT2, ENSG00000273299, SPRY4, TMEM62, MSRA, LINC02323, ETFDH, DEPTOR,
ODAD4, MAP4K2, CBLN3, TZMP1, SEC61A2, ENSG00000223398, ARHGAP17, HOOK2, SYNE3-AS1, ENSG00000260927, AGRN, KAT2B, RRAGC-DT, TSC1, ZNF121, RN7SL574P, OAS3, Z98885.3, CORO1C, PRSS47P, ZFAND4, NFKBIE, OR7E14P, AMOTL2, UXT,
TMEM129, USPL1, AC090970.2, GDPD3, LOC105274304, ALG14, ENSG00000255045, GCC2, CEMIP, ATP5F1D, ENSG00000177418, FAM181A, TBXAS1, LOC124900339, STT3A, SMARCD1, CDS1, ENSG00000263293, RNF115, AC011005.4, H2BC6, LAG3, ANGEL2, IER2, FNTB,
FAM117B, DNM1L, NEDD9, LRRC14, ZBED3-AS1, ATF1, LMNB1-DT, ZNF480, ENSG00000232528, SNHG1, AC093503.1, ENSG00000215154, TLCD1, CZIB, ENSG00000224680, ZNF805, TMEM170A, ENSG00000167807, RBM19, BPTF, RRP8, PNPT1, FAM120AOS, SLC25A11, RASSF3-AS1,
ADNP2, RPL39, AP001893.3, PPP3R1, LTB4R2, PATL1, RRS1, LIPA, CASZ1, PDCD4, SLC27A5, DIAPH3, SORL1, GPSM1, FLNC-AS1, LRFN2, TBC1D15, SEPTIN7, ATXN1, ACTR3, H2BC21, CT66, CNTNAP5-DT, CDIPT, PFAS,
LANCL2, APCDD1, ZCWPW1, ARMC2, INPP5K, PCGF3-AS1, HLA-F, SEC14L5, PRXL2B, ENSG00000227671, ZNF668, SNAPC1, DRC10, RAET1G, TSPAN14, MECR, HAGH, SEPTIN6, DAPK3, ANKRD49, SPSB3, MNMIP1, ENSG00000269646, AC025048.1, AL589843.1,
FOS, RPS10, ZNF519, WDR33, RBAK, MAP4, MRPS18A, KCNH6, IQGAP2, CFAP206, SASH1, TOR1AIP1, PPP1R10, PEG10, AC022613.2, ENSG00000248235, LENG9, WWC2-AS2, PAIP2, AC110769.2, LYPLAL1-DT, MKRN1, VPS37D, IGFLR1, GBX2,
LEFTY1, HCN1, R3HCC1, NDUFB1, RBFOX2, AC064807.3, SLC43A2, TSPAN3, ENSG00000252211, MAML3, CYRIB, IMPG1, ERCC6L2-AS1, QRSL1, ANTKMT, DPH6-DT, RPS21-DT, ZNF771, ATP6AP1, GRK4, TMSB10, CPSF4L, CLPSL2, ENSG00000266149, MYL3,
TXLNA, NRN1, ENSG00000261067, ENSG00000259130, MICU1, DHRS1, CCT7, ZNF614, FKBP4, AC009403.2, RNU7-27P, CHD7, EXTL3, NFE2L1-DT, CHD6, PANK4, ENSG00000236156, EEF1G, IKBKE, ENSG00000263585, NSUN5, CKAP2-DT, FNDC3A, TAF8, ANKLE2,
FAM114A1, TMEM242, PMPCA, PCMTD2, AL121761.1, DNPEP, KCNH8, AC009133.4, SH3BGRL2, ENSG00000277599, CARD9, LRRC37A3, POP1, KDM3B, ZBTB22, MPG, CHSY3, DNAJC2, DDX11L10, DESI1, PRRC2B, ENSG00000248101, ZNF432, BRCA1, ECE2,
ANKRD2, NAA50P2, PDS5A, MICAL1, RSBN1L, ZMYM3, SIX5, TMEM132B, SPAG17, LOC124900193, IKBKG, PDE4DIPP6, ARIH1, METTL15, ACTR2, TTLL1, CD72, HIPK2, ENSG00000279650, STAP2, FAM53A, PRXL2A, SYNJ2, ERCC2, CDK19,
PCCB, DUSP6, SCNN1G, AC025754.1, ZFR2, ENSG00000227110, ENSG00000261348, NEK8, IL5, MLEC, LANCL1, NBPF11, MIR6790, RELA, ENSG00000273004, CHST14, CCDC38, PPIEL, LOC100506235, NOTUM, PPP1R12C, ENSG00000249738, PIK3CB, DDHD1-DT, STUB1,
C3, GINS2, ENSG00000233902, NOL4L-DT, EIF4E, PSMG1, AC090912.1, ENSG00000281126, AC061961.1, COIL, MIR7-3HG, CNOT2, TPP2, SUB1, PIGZ, TTC7A, DNAJC24, CNKSR3, ENSG00000261691, CATSPER2P1, POPDC1-AS1, AC026368.1, NGLY1, TCAIM, RTN4,
NEPRO-AS1, ARPC4-TTLL3, COPS7B, FBXO36, ZGPAT, ING2-DT, TRIM52, ENSG00000269859, PTPA, PHF12, ENSG00000274605, CISD3, PRKRIP1, VPS72, ENSG00000267532, POLR3B, MPZL1, NTRK1, TRAPPC2B, NFYB, MROH6, EMX1, OSCP1, MGAT2, LOC100131041,
SUCLG2, ENSG00000225741, LINC01101, TRAPPC11, AC091133.3, PSMG2, CTDSP2, AC008825.1, THAP7, NDUFA11, MIR4500HG, MMP2, PAM, FAM234A, SAR1B, GEN1, OPTN, CEP72, BTK, ZNF808, GEMIN8, KLB, ELOVL5, ENSG00000273734, NFATC3,
ENSG00000255182, SORT1, LINC02777, GTF2IP12, SGMS1, MITD1, ACP2, YY1, RALGAPA1, AVPI1, MIR3613, CEP126, UBN1, CAPG, RN7SL2, ENSG00000258446, AL035701.1, VCL, SCG5, ENSG00000249650, SULT1C2, AC243829.1, DNAJB11, ZNF619, ADAMTS17,
SLC35D2, NRL, ABCF1, GEMIN7, RANBP3-DT, NAMPT-AS1, RN7SL204P, CCNJ, TMEM263-DT, MTRFR, TMED1, SLC25A40, KCTD19, TRIM16, GTF3C5, WNT2B, MAP4K3, EPS8, SEPTIN7P2, RUNDC3A, BABAM1, IGF1R, SLC5A11, PNRC1, NHLRC4,
ZNF425, PIK3R3, NAA38, PURB, ZCCHC9, TXNL4A, SYP-AS1, NFATC1, CYP4B1, ENSG00000248275, RASA1, MFSD11, PTPRE, PRKD3, CHCHD6, DHPS, MPRIP, SRFBP1, ZNF890P, SIGIRR, ENSG00000205534, CHRAC1, SLC5A2, CRELD2, PTP4A2,
MIR5787, ZNF708, PCOLCE-AS1, ZNF496, ATG2A, GGACT, ZSCAN23, RPL29, HNRNPAB, INKA2-AS1, CCN1, TES, KHDRBS1, GTF2IRD1, OAZ1, MIR3928, RBM33, PSMA6, PIP4K2C, CORO7, MIR4632, ENSG00000242686, ZNF56P, SMC2, MYBL2,
RAD9A, MYD88, SEL1L3, ATP6V1F, GRK6, ENSG00000229947, MON1A, RAD21, ADGRB2, AC020765.2, SLC25A38, SNX10-AS1, MPZL3, GIHCG, METTL23, PPIH, CDC25C, RBL1, SOCS3-DT, ENSG00000252139, FKBP5, PAK2, ENSG00000258101, KCNK4, TXNIP,
CABP1-DT, AL360157.1, TPST1, ARL15, ZNF609, MRPL9, ENSG00000280331, LINC02525, MTND5P11, FABP5P3, NDUFV1-DT, COL21A1, DHTKD1, INIP, ALMS1, MAP1S, MAP3K6, EDC4, PLIN5, CZIB-DT, ZNF32, SLC41A1, PPP1R13B, UTP6, NOL4L-AS1,
SMAD7, ENSG00000280187, CHD8, ILRUN-AS1, CPSF6, PDIA3, FBXO3, ENSG00000225511, RDH11, RDH14, TBC1D22A, KCTD7, XRN1, ENSG00000250264, MIR429, LACTB, EIF3F, ENSG00000270604, DARS1-AS1, APBB1, SNX14, AC020656.2, ENSG00000223797, AC145124.1, TMCC1-DT,
DNAJA2-DT, NICN1, C2orf68, MIEF1, LINC00898, THAP11, MTMR10, AC136475.5, PLPP3, CSTF2, AC145207.2, ENSG00000224032, BRD1, MPI, AL139288.1, SALL1, TRADD, H2AC21, PON2, TXNDC16, AC099811.5, AGO3, FIRRE, ENSG00000260774, TRMT10B,
TRMT2A, MIR6070, TOP1, POLB, ENSG00000258999, DNAAF19, YPEL3-DT, TEKTIP1, TIMP3, HLA-DMA, SERTAD2, POLR3E, ENSG00000233483, POLR1B, UTP4, PDCD6, ST6GALNAC2P1, PRMT3, MED31, SNAPC2, CDKL3, KLF13, AC096649.1, HERPUD1, CCDC24,
MAST1, AMN1-AS1, AASDHPPT, RCAN2-DT, AC005523.1, CYB5A, DNAJB1, LINC02891, AQP8, CCHCR1, PPARG, SETDB2, PELI1, RBM38, RN7SL113P, HIPK1-AS1, DDHD1, H3C9P, HMGN1, RPL17, SPATS2, TMEM131L, RNU11, DENND3-AS1, LRRCC1,
GUSBP2, TJP2, IBA57-DT, EDF1, ADAM15, ACAP3, ENSG00000250061, ENSG00000262633, TRMT44, DSCAML1, ENSG00000261779, ALOX12B, ANKRD23, UQCR11, SNORD48, GFM1, AC114956.1, SLC25A33, NYNRIN, GIGYF2, ENSG00000280032, MIXL1, REEP3, SLC2A1, PSTPIP1,
CDHR2, SNRPC, ZNF25, ZRANB2, TNPO1, RCOR3, WDR5, ENSG00000227946, AGBL5, LOC124904048, ZNF417, FOXK2, LNPK, URAHP, LINC01409, WDR91, ENSG00000255507, ENSG00000223734, PI4KA, KIF11, ATP5PB, GRAMD1C, ADO, DIXDC1, SNRPA1,
PDE11A, LAT2, ZSCAN5A, PLA2G12B, ENSG00000267740, C9orf43, NEDD4, ATP5ME, ENSG00000229273, GSX1, PFN2, VPS51, ISCA1, ENSG00000231764, ENSG00000266969, PFKL, CTDNEP1, LINC02028, AKTIP, ZNF630, GUSBP12, CYP51A1-AS1, RNVU1-28, AL627171.1, ASB8,
TWF2, UICLM, ENSG00000266989, GRM4, PLOD2, ANO9, PTPN4, SYT1, POU2F2, DNAJC3-DT, CPPED1, PRKCE, DENND4C, MINCR, CFAP410, MRPL51, DPH5, SLC60A2, WRNIP1, AC006547.2, ZNF526, CAPN10, IQCE, ANKRD28, XPOT,
MPDU1-AS1, LMAN1L, ENSG00000234509, TMEM184C, APOE, PSMD9, MTCL2, PPIA, ENSG00000230695, MZT2A, GLYATL1, CYTH3, PTBP1, MRNIP, HYOU1, MIR762HG, TTC8, ENSG00000272853, ENSG00000169093, SHLD1, RPL7L1, CEP76, TSSC4, AL583722.2, NOP58,
FPGT, RBBP5, WDR59, ATP6V0E2, SCAND3, TMEM184A, C3orf70, INO80C, METRN, ASGR1, CDC40, MAP3K10, TSKU, CCDC57, SF3A2, DGCR8, ADD1, NUDT6, AC125257.1, GPBP1, LOC105377155, ERI1, DHFR, IER3IP1, SULT1A1,
SP2, MALT1, AC012358.3, CREBBP, LYSMD1, RPUSD1, ENSG00000277108, TCEAL9, RPS11, ELOVL2-AS1, MYL11, NAA40, FAM168A, LOC124900275, NANOS1, C1orf56, NXPH1, FOXRED2, INF2, TEN1-CDK3, ABCA15P, COQ10B, EPOR, RNU7-190P, ENSG00000255513,
AL691482.3, IMMT, TMEM60, CCDC117, AP4E1, AL355075.4, PFKFB3, ENSG00000105889, TAF6, ENSG00000269533, CPT1C, DIP2B, PNPLA8, BBIP1, ENSG00000232912, LNC-LBCS, OGDH, SLC68A1, TICAM1, TPT1, APH1B, ITPKA, ENSG00000267002, CENPW, DUS2,
LDAF1, SRCAP-AS1, RNF111, MYL12A, TASOR, PRR12, AK4, LOC124907890, AL928921.1, CTDSP1, TMEM63A, ARL5A, NT5C3B, CSNK1E, EMC3, AC099343.2, CDC45, IGSF8, SLC4A3, RILPL1, POLD1, SMG1, FAM204A, COMMD5, TONSL,
HSP90AA1, HNRNPA3, MBD3L1, TBC1D20, PRKAR2A, MAPKAPK5-AS1, NDUFAB1, RITA1, ENSG00000250938, PRM1, TAF1C, PTH1R, PDLIM2, ENSG00000280603, AC008750.5, GP6, IQCK, APOC3, DFFB, SNRPB2, PCED1B, LINC01962, CETN3, MTMR3, ENSG00000259349
